Organism: Homo sapiens
Source: Enrichr library Rare Diseases AutoRIF ARCHS4 Predictions
Set type: genes associated with a disease
Resource: https://amp.pharm.mssm.edu/geneshot/

Genes (200):
ABCD1, ACSL1, ADA2, ADGRE2, ADORA2A, ADPRH, AMPD3, AOAH, AP5B1, APOBR, APOL3, AQP9, ARAP1, ARHGAP30, ARRB2, BCL3, C3AR1, C5AR1, CASP5, CCR1, CCR5, CCRL2, CD14, CD163, CD274,
CD4, CD40, CD53, CD68, CEBPB, CH507-9B2.1, CMPK2, CSF1R, CSK, CTSS, CTSZ, CXCL16, CYBB, CYTH1, CYTH4, DHX58, DRAM1, EFHD2, EHBP1L1, EHD1, ELF4, ELL, EMILIN2, EPSTI1, FCER1G,
FCGRT, FGR, FLVCR2, FMNL1, GBP1, GBP2, GMIP, GNAI2, GPR132, GPR84, GPSM3, GRAMD1A, GRN, HCK, HCLS1, HELZ2, HLA-A, HLA-B, HLA-E, ICAM1, IER3, IFI30, IFI35, IFIH1, IFIT3,
IFNGR2, IL10RA, IL1RN, IRAK2, IRF1, IRF5, IRF7, ISG20, ITGAX, LACTB, LAP3, LAPTM5, LCP1, LCP2, LGALS9, LILRA6, LILRB1, LILRB2, LILRB3, LILRB4, LITAF, LYN, MAN2B1, MAPKAPK2, MGAT1,
MMP19, MOB3C, MPEG1, MSC, MX1, MX2, MYO1G, MYO9B, N4BP1, NADK, NCF1, NCF1C, NCF2, NCKAP1L, NFKB1, NFKB2, NFKBIE, NINJ1, NOD2, NPL, OAS1, OAS2, OASL, OGFR, OSCAR,
PARP10, PARP12, PARP14, PFKFB3, PIK3AP1, PIK3R5, PILRA, PIM3, PLAUR, PLEKHO1, PLEKHO2, PPM1M, PPP1R18, PRKCD, PSAP, PTAFR, PTPN1, PTPN6, RAB35, RAPGEF1, RASSF5, RELB, RHOG, RIN3, RIPK1,
RNF19B, RPS6KA1, RSAD2, SBNO2, SECTM1, SH3BP1, SIGLEC1, SIGLEC9, SLAMF1, SLAMF7, SLC15A3, SLC2A6, SLC43A2, SOCS1, SOCS3, SOD2, SPHK1, SPI1, SQOR, SRC, STAT6, STK40, STX11, STXBP2, TAP1,
TCIRG1, TGFB1, THEMIS2, TICAM1, TLR2, TLR8, TMEM127, TNF, TNFAIP2, TNFAIP8, TNFRSF14, TNFRSF1B, TNIP1, TOM1, TRAF1, TRIM21, TRIM25, TYMP, TYROBP, UNC93B1, VASP, VAV1, WIPF1, ZC3H12A, ZNFX1

Set: Sirenomelia
